Organism: Homo sapiens
Source: ChEA3 tissue library, endocrine glands
Content: genes co-expressed with the factor in samples of this tissue

Co-expressed genes (300):
TJP1, HACE1, MTMR10, EIF2AK2, AC009237.8, ZBTB37, HUWE1, SOCS7, NAPG, FANCC, CTSO, HEATR5B, PUS7L, TMEM245, TTC34, ADAM22, ZNF33A, ACSM2B, CATSPERB, MIDEAS, IRAK1BP1, IDE, TRIM39, SLC8B1, SLMAP,
PTPN4, EIF4BP2, TMEM106B, NR2C1, TRMT2B, THADA, BLTP1, ARHGEF12, CFAP206, RP11-603K19.1, PACS2, KLF8, ADAM3A, SMARCA2, HIPK3, PPIP5K2, PIK3C2A, ATP8B5P, FAR2P3, PLPPR4, DDX50P1, CDYL, RP11-465I4.3, PCDHGA5, RPL12P7,
TPP2, NCF4, HCN1, NR2E1, C1orf146, FAM227B, BBX, MALRD1, NPHS2, AC005740.3, RPL12P26, AC005077.7, PHKB, RP11-510I6.2, PLPPR2, RPL31P50, PLXDC2, ING2, PBRM1, PBX1, NPM3, PLAC9, RPL12P20, PIK3CB, PRR7,
VPS13C, SESN3, KHDC1, LNX2, ZNF704, NAGK, NPHP3, MRTFB, TRIM4, SMAD4, PJA2, RPP21, NCOR1, TASOR, LZTS2, NALCN, ZNF540, PDSS2, TECRP1, UBR3, STRN, USP34, FBXW2, APOL4, GOLGB1,
ATRX, CLN5, SPTBN1, GSG1, FAM27E3, RETREG3, ZNF260, WDR82, POU5F2, CEP112, RPL7P9, MPDZ, ARL5A, TBC1D24, SRSF8, UGT1A1, PXMP4, PARP11, DMXL1, GCSH, VPS13D, PIK3IP1, CIBAR1P2, ZBTB20, ZNF880,
RBM47, ARFRP1, SCAF11, KDM4B, DTX3L, BRD4, BBS1, AKAP11, PLEKHA1, TBC1D5, PPM1L, THAP9, BCORP1, SHANK2, FAM86DP, POLI, CPLANE1, NDUFS1, VWA8, BST1, NFIA, CHD6, EIF3EP2, MECP2, CLSPN,
ATP8A1, ISLR2, GALNTL5, CCNY, ZDBF2, RREB1, ATRN, FRMD8, PATJ, ZNF737, SETBP1, LMBRD2, SHPRH, HECW2, AP000857.2, CUL4A, SNX19, KIAA1210, GTF2I, BPTF, TMCC1, RBL2, GCSHP5, RP11-646D13.1, AC006994.1,
WDR59, ELK4, PCMTD1, RAB11FIP1P1, ISG20, CD27, EPS15, TENT4B, PTPRG, FBXO21, BMPR2, RNF180, SH3D19, WDR11, LPGAT1, FASTKD1, ZFYVE9, TBL1XR1, FBXW12, AOPEP, VPS13A, CCDC90B, ZYG11B, TMEM229B, SLIRP-OT1,
TECR, ADGRL2, PARM1, TRAPPC9, IRS1, WDFY3, KCNA2, BOD1L1, RANBP2, CMBL, ZNF148, MON2, FBXL4, RP11-289A15.1, AXIN2, ARB2A, MAGI1, SZT2, MYO9A, TRIM2, ACOXL, LIMCH1, AC013262.1, FER, UTRN,
DOCK1, TTC3, NEK1, SPTLC1, TNS3, MS4A7, LRATD2, RHOT1, ARID1B, TNRC6B, TMEM232, AFF1, INPP5E, AGO1, FARSB, AC124312.1, RALGAPA1, ZNF8, KIAA0825, ZNF516, IGFLR1, ABLIM1, RP11-342L8.2, RSF1, PTPRS,
RP11-169L17.3, ARLN, CCL15, SLIT3, SCRN3, SSH2, CCDC7, CCNL2P1, PARD3B, GCC2, SORT1, AL138479.3, METTL24, SPATA32, MFSD6, NDUFA10, GPD1L, DICER1, ATP8B1, CCDC91, MYH10, APPL1, USP9X, CTC-325H20.7, GPR135,
KATNIP, ZNF253, TMEM119, CAPN7, FBXO15, RNASEL, EHMT1, CFLAR, ITPR1, FYCO1, TIMP3, ABTB3, ARFGEF2, OTUD4P1, ZDHHC21, RALGAPA2, MTR, FOCAD, ZC3H12D, NBEAP1, MAP3K2, PHKA1, SETX, AC069063.2, TMTC2

Transcription factor: PURA (purine rich element binding protein A)
